Organism: Homo sapiens
Source: Harmonizome dataset GeneSigDB Published Gene Signatures
Set type: PubMedID
Association: gene-PubMedID associations by PubMedID of publication reporting gene signature
Measurement: association by data aggregation

Genes (8):
- ABCB1 (ATP binding cassette subfamily B member 1)
- AKR1C3 (aldo-keto reductase family 1 member C3)
- LGALS3 (galectin 3)
- MBP (myelin basic protein)
- NT5E (5'-nucleotidase ecto)
- PDCD1 (programmed cell death 1)
- PTN (pleiotrophin)
- SFRP2 (secreted frizzled related protein 2)

Gene list: 16455817-Figure1B
Study: PMID:16455817
Link: http://genesigdb.org/genesigdb/signaturedetail.jsp?signatureId=16455817-Figure1B
